PMC6584916 F5
Homo sapiens, Enrichr library PFOCR Pathways 2023

Study: PMC6584916
Set type: genes read from a pathway figure of a published paper
Resource: https://pfocr.wikipathways.org/

Genes (10):
SLIT2, ROBO3, EZH2, ROBO1, SUZ12, ROBO2, PML, EED, SLIT3, USP33
